Organism: Homo sapiens
Source: Harmonizome dataset ENCODE Transcription Factor Targets
Set type: transcription factor
Association: target gene-transcription factor associations by binding of transcription factor near transcription start site of gene
Measurement: transcription factor DNA-binding by ChIP-seq

Genes (3011):
AAAS, AACS, AAK1, ABCB9, ABCC10, ABCD1, ABCD3, ABHD13, ABHD17A, ABHD18, ABHD4, ACAD11, ACAD9, ACADSB, ACAP2, ACBD3, ACBD5, ACIN1, ACO1, ACO2, ACOT13, ACOT8, ACP2, ACTB, ACTL6A,
ACTMAP, ACTR2, ACTR3, ACTR6, ACYP1, ADAM17, ADAM1B, ADAT3, ADH5, ADIPOR1, ADNP, ADO, ADPGK, ADPRH, ADPRM, ADPRS, ADRM1, AEN, AFG2A, AFMID, AGBL5, AGFG2, AGGF1, AGL, AGO3,
AGPAT1, AHCTF1, AHI1, AHSA1, AIMP1, AIMP2, AIRIM, AK2, AKAP10, AKAP11, AKIP1, AKR1D1, AKT1S1, AKTIP, ALAD, ALDH7A1, ALDH9A1, ALG12, ALG8, ALKBH3, ALMS1, ALYREF, AMD1, AMD1P2, AMN1,
AMPD2, AMZ2, ANAPC11, ANAPC13, ANAPC15, ANAPC7, ANG, ANKHD1, ANKLE1, ANKRA2, ANKRD11, ANKRD13A, ANKRD13C, ANKRD16, ANKRD17, ANKRD24, ANKRD42, ANKRD49, ANLN, ANP32B, ANTXR1, ANXA7, AP1AR, AP1M1, AP1S2,
AP2A1, AP2B1, AP2S1, AP3S1, AP3S2, AP4E1, AP4M1, AP5M1, AP5Z1, APPL2, APTX, ARB2A, ARCN1, ARF1, ARF5, ARFGAP1, ARFIP1, ARFIP2, ARFRP1, ARHGAP1, ARHGAP11A, ARHGAP19, ARHGAP30, ARHGDIA, ARHGEF4,
ARID4A, ARIH1, ARIH2, ARK2N, ARL16, ARL5B, ARL6IP1, ARL6IP4, ARL6IP6, ARMC10, ARMC5, ARMC7, ARMC9, ARPC2, ARPC3, ARPC4, ARPC5L, ARRB1, ARRB2, ARRDC5, ASB1, ASB3, ASB6, ASF1B, ASPM,
ASPSCR1, ASXL1, ASXL2, ATAD2, ATAD5, ATF4, ATF5, ATG101, ATG12, ATG13, ATG16L1, ATG2A, ATG4B, ATG5, ATG7, ATL3, ATM, ATMIN, ATOX1, ATP13A1, ATP13A2, ATP13A3, ATP2A3, ATP5F1C, ATP5MK,
ATP5PF, ATP6V1A, ATP6V1D, ATP6V1E1, ATP6V1G2, ATP7A, ATP8B2, ATPSCKMT, ATXN2, ATXN2L, ATXN7L3B, AURKAIP1, AURKB, AZI2, AZIN1, B3GALNT2, B3GALT4, B3GAT3, B4GALT7, BABAM1, BABAM2, BACC1, BAG1, BAG4, BAG6,
BAHCC1, BANF1, BANK1, BARD1, BAZ1B, BBIP1, BBS10, BBS2, BBS4, BCAP31, BCDIN3D, BCL10, BCL2L1, BCL2L13, BCL7B, BCLAF1, BCS1L, BDP1, BET1L, BGLAP, BIN2, BIN3, BIRC5, BIRC6, BLM,
BLOC1S1, BLOC1S2, BLOC1S4, BLZF1, BMP2K, BMS1, BNIP2, BOD1L1, BOLA1, BOLA2, BRAT1, BRCA1, BRD4, BRD7, BRD8, BRD9, BRIP1, BRIX1, BRPF1, BTAF1, BTBD10, BTBD19, BTBD9, BTF3, BTG1,
BUB1, BYSL, C10orf88, C11orf24, C11orf71, C12orf57, C12orf60, C12orf71, C14orf119, C15orf40, C16orf54, C16orf90, C17orf100, C17orf58, C18ORF21, C18orf32, C19orf12, C19orf25, C19orf38, C19orf47, C1orf162, C1orf174, C1orf52, C1orf74, C20orf173,
C2CD3, C2CD5, C2orf42, C2orf68, C2orf69, C3orf38, C5orf22, C5orf24, C5orf34, C5orf63, C6orf118, C6orf120, C6orf47, C6orf89, C8orf33, C8orf58, C8orf82, C9orf40, CAAP1, CAB39L, CACYBP, CAGE1, CALM3, CALU, CAMKMT,
CAMLG, CAMTA1, CAP1, CAPN10, CAPRIN2, CAPZA1, CAPZA2, CARS1, CASP2, CASP7, CASP8AP2, CBFA2T2, CBFA2T3, CBLB, CBLL1, CBR4, CBX3, CBX5, CC2D1B, CCAR2, CCDC117, CCDC124, CCDC134, CCDC137, CCDC15,
CCDC157, CCDC174, CCDC25, CCDC34, CCDC47, CCDC59, CCDC61, CCDC71, CCDC77, CCDC86, CCDC9, CCDC90B, CCDC91, CCDC97, CCHCR1, CCL25, CCM2, CCNA2, CCNB2, CCNDBP1, CCNE1, CCNF, CCNG2, CCNI, CCNL1,
CCNL2, CCNT1, CCP110, CCPG1, CCT2, CCT4, CCT5, CCT6B, CCT8, CD180, CD244, CD276, CD2BP2, CDADC1, CDC123, CDC16, CDC20, CDC25A, CDC25C, CDC26, CDC27, CDC34, CDC37L1, CDC45, CDC50A,
CDC6, CDC7, CDCA2, CDCA3, CDCA5, CDCA7, CDCA8, CDIN1, CDK1, CDK10, CDK11B, CDK12, CDK13, CDK5RAP1, CDK7, CDK9, CDKN2AIP, CDKN3, CDNF, CDT1, CEACAM1, CEBPZ, CENPC, CENPF, CENPH,
CENPK, CENPN, CENPO, CENPP, CENPQ, CENPS, CENPU, CENPW, CEP104, CEP128, CEP152, CEP290, CEP295, CEP41, CEP55, CEP57, CEP63, CEP95, CFAP119, CFAP184, CFAP20, CFAP210, CFAP298, CFAP410, CFAP57,
CFAP96, CFDP1, CFL1, CGAS, CGGBP1, CHAD, CHAF1B, CHAMP1, CHCHD2, CHCHD5, CHEK1, CHEK2, CHERP, CHID1, CHKB, CHLSN, CHMP1A, CHMP2A, CHMP5, CHMP6, CHORDC1, CHPF2, CHTF8, CHUK, CIAO2A,
CIAO2B, CINP, CIP2A, CIPC, CIT, CKAP2L, CKS1B, CLASP1, CLASRP, CLCN2, CLCN4, CLCN6, CLHC1, CLINT1, CLK3, CLPTM1L, CLSPN, CLTA, CLTC, CMAS, CMC1, CMC2, CMSS1, CMTM6, CMTR2,
CNBD2, CNBP, CNOT10, CNOT3, CNOT9, CNPY3, CNR2, CNST, CNTROB, COA4, COA5, COA6, COG2, COG3, COG8, COLGALT1, COMMD5, COMMD6, COMMD7, COMMD9, COPA, COPB2, COPE, COPS3, COPS7A,
COPS9, COPZ1, CORO1B, CORO1C, COX10, COX14, COX16, COX17, COX18, COX20, COX4I1, COX5B, COX6A1, COX7A2, COX8A, CPA1, CPEB4, CPSF1, CPSF3, CPT2, CPTP, CRADD, CREB3, CREBZF, CRELD2,
CRIPT, CRK, CRLF2, CRLF3, CRNKL1, CRTC2, CSE1L, CSF2RA, CSGALNACT2, CSNK1A1, CSNK1G1, CSNK1G2, CSNK2A1, CSNK2B, CSRP1, CSTF2, CSTF2T, CSTF3, CTC1, CTCF, CTDNEP1, CTDP1, CTNNA3, CTR9, CUL1,
CUL4A, CUL7, CWC15, CWC22, CWC25, CXXC4, CXXC5, CYB561A3, CYB5D1, CYB5D2, CYB5R3, CYBC1, CYFIP2, CYP4F3, CZIB, DAD1, DAPK3, DARS1, DAXX, DAZAP1, DAZAP2, DBF4, DBNL, DBP, DBR1,
DCAF10, DCAF11, DCAF12, DCAF13, DCAF17, DCAF6, DCAF7, DCLRE1C, DCP1A, DCP2, DCPH1, DCTN3, DCTN4, DCTN5, DCUN1D5, DDIAS, DDIT3, DDOST, DDX10, DDX18, DDX19A, DDX20, DDX21, DDX24, DDX27,
DDX39B, DDX42, DDX46, DDX47, DDX49, DDX5, DDX50, DDX52, DDX55, DDX56, DEF6, DELE1, DEPDC1, DEPDC1B, DERL1, DERL2, DET1, DFFB, DGUOK, DHPS, DHRS11, DHRS13, DHX30, DHX34, DHX36,
DHX38, DHX8, DHX9, DIABLO, DIAPH1, DIAPH3, DLGAP5, DLST, DMAP1, DMTF1, DMWD, DNA2, DNAAF2, DNAI4, DNAI7, DNAJA1, DNAJA2, DNAJA3, DNAJB1, DNAJB11, DNAJB4, DNAJB6, DNAJB9, DNAJC1, DNAJC10,
DNAJC11, DNAJC14, DNAJC2, DNAJC24, DNAJC25, DNAJC4, DNAJC7, DNAJC9, DNALI1, DNLZ, DNTTIP1, DOCK8, DOHH, DORIP1, DOT1L, DPH2, DPH3, DPH6, DPM1, DPM2, DPM3, DPP8, DPP9, DPY19L1, DPY19L3,
DPYSL2, DRC4, DROSHA, DSCC1, DTL, DTWD1, DTYMK, DUS1L, DUSP3, DUSP6, DVL3, DXO, DYNC2I2, DYNLT2, DZIP3, E2F3, E2F4, E2F8, EAF1, EAF2, EAPP, EARS2, EBNA1BP2, ECD, ECHDC1,
ECHDC3, ECM1, ECSIT, EDC3, EDC4, EDEM1, EDEM3, EEF1B2, EEF2KMT, EFCAB11, EFCAB7, EFL1, EHBP1L1, EHD4, EIF1, EIF1AD, EIF1AX, EIF2A, EIF2AK1, EIF2B1, EIF2B2, EIF2B4, EIF2S1, EIF3A, EIF3C,
EIF3D, EIF3G, EIF3H, EIF3I, EIF3K, EIF3L, EIF4A1, EIF4A2, EIF4A3, EIF4E2, EIF4EBP2, EIF4G1, EIF5, EIF5A, EIPR1, ELAC2, ELAVL1, ELMOD2, ELOB, ELOC, ELP5, EMC3, EMC4, EMC7, EMC8,
EME1, EME2, EMG1, EMP3, EMSY, ENDOV, ENTR1, ENY2, EP400, EPN1, ERBIN, ERCC1, ERCC3, ERCC5, ERCC6, ERCC6L2, ERGIC2, ERGIC3, ERH, ERI1, ERI2, ERLEC1, ERMARD, ESCO2, ESPL1,
ESPN, ESYT1, ETF1, ETFRF1, EXD2, EXOC1, EXOC3, EXOC3L1, EXOC5, EXOC7, EXOSC10, EXOSC3, EXOSC4, EXOSC6, EXTL3, EYA3, EZH2, F2R, F2RL3, FADD, FAF2, FAHD2A, FAM110A, FAM120B, FAM13B,
FAM149B1, FAM174A, FAM227B, FAM234A, FAM32A, FAM76B, FAM91A1, FANCD2, FANCE, FANCF, FANCI, FANCL, FANCM, FARSA, FASTKD3, FASTKD4, FASTKD5, FBH1, FBL, FBXL12, FBXL13, FBXL18, FBXL19, FBXL6, FBXL9P,
FBXO11, FBXO22, FBXO33, FBXO36, FBXO38, FBXO45, FBXO48, FBXO5, FBXO7, FBXW2, FBXW7, FBXW8, FBXW9, FCGR2A, FCHSD2, FDX2, FDXR, FEM1A, FEM1B, FEN1, FERMT3, FERRY3, FHOD1, FIGNL1, FKBP15,
FKBP1A, FKBP2, FKBP3, FKBPL, FLAD1, FLOT1, FLT3LG, FMC1, FNBP4, FNTA, FOXA3, FOXH1, FOXM1, FOXN2, FOXRED1, FPGT, FSAF1, FUBP1, FUBP3, FUS, FUZ, FXR2, FYCO1, FYRD1, FZD7,
G3BP1, G3BP2, G6PD, GABARAPL2, GABPA, GABPB1, GABPB2, GALE, GAMT, GANC, GAPDH, GAR1, GART, GAS2L1, GAS5, GATAD1, GBA1, GBA2, GCC1, GCC2, GCN1, GDAP2, GDI2, GEMIN8, GEN1,
GET3, GFM1, GFM2, GFUS, GGA1, GHDC, GIMAP1, GIMAP5, GIMAP6, GIN1, GINS1, GINS2, GINS3, GINS4, GIT2, GLB1L, GLE1, GLRX5, GLYCTK, GMCL1, GMEB2, GMNN, GNA13, GNAI2, GNAI3,
GNL1, GNL2, GNPAT, GNPTG, GOLGA1, GOLGA3, GOLT1B, GON7, GORASP1, GOSR2, GP1BA, GP9, GPAA1, GPALPP1, GPANK1, GPATCH2, GPATCH2L, GPATCH4, GPBP1L1, GPD2, GPN2, GPR107, GPR108, GPR19, GPS2,
GPX1, GRAP, GRK4, GRPEL2, GSE1, GSK3A, GSPT1, GSTCD, GTF2A1, GTF2A2, GTF2F1, GTF2H1, GTF2H3, GTF2IRD2, GTF3C1, GTF3C2, GTF3C6, GTPBP4, GTSE1, GUCD1, GXYLT1, H1-2, H1-5, H2AC11, H2AC12,
H2AC13, H2AC14, H2AC15, H2AC7, H2AC8, H2AX, H2AZ1, H2AZ2, H2BC11, H2BC12, H2BC13, H2BC15, H2BC17, H2BC7, H2BC8, H2BC9, H3-3B, H3C1, H3C10, H3C3, H3C4, H3C7, H3C8, H4C1, H4C11,
H4C12, H4C14, H4C16, H4C4, H4C6, H4C9, HARBI1, HARS1, HARS2, HAS2, HASPIN, HAT1, HAUS3, HAUS4, HAUS5, HAUS6, HAVCR2, HCCS, HCFC1, HCST, HDAC3, HDGF, HDGFL2, HDHD2, HEATR1,
HELLS, HELQ, HEMGN, HEMK2, HERC2, HERC6, HEXIM2, HGS, HHEX, HIF1AN, HIGD1A, HIKESHI, HINFP, HIRIP3, HJURP, HLA-A, HLA-E, HM13, HMBS, HMG20A, HMGA1, HMGB1, HMGB2, HMGXB3, HNRNPA0,
HNRNPA1, HNRNPA2B1, HNRNPA3, HNRNPD, HNRNPK, HNRNPLL, HNRNPM, HNRNPU, HNRNPUL1, HNRNPUL2, HPF1, HPS5, HROB, HSBP1, HSCB, HSPA13, HSPA14, HSPA4, HSPA5, HSPA8, HSPBP1, HSPD1, HSPE1, HYCC2, HYOU1,
HYPK, IBA57, ICAM2, IDH3B, IDH3G, IER2, IER3, IFIT2, IFNAR1, IFNE, IFRD1, IFRD2, IFT122, IFT20, IFT27, IFT38, IFT70B, IFT80, IFT88, IGHMBP2, IKBKB, IKZF5, IL12RB1, IL2RG, IL4I1,
ILRUN, IMMT, IMP3, IMP4, IMPA1, IMPDH2, INCENP, ING1, ING2, ING4, ING5, INIP, INO80B, INO80C, INO80E, INPP5D, INTS1, INTS11, INTS12, INTS3, INTS4, INTS7, IPO4, IPO7, IPO8,
IPPK, IQGAP3, IRAK4, ISCA1, ISCU, ISG20L2, ISY1, ITFG2, ITGA2B, ITGB1, ITGB1BP1, ITGB3BP, ITPA, ITPKC, ITPRID2, IVNS1ABP, IWS1, IZUMO1, JAGN1, JMJD6, JMJD8, JUN, JUNB, KANSL3, KASH5,
KAT5, KAT7, KAT8, KATNA1, KATNB1, KATNIP, KAZALD1, KBTBD2, KBTBD4, KBTBD6, KCTD5, KCTD9, KDM4D, KDM5A, KDM5C, KHDC4, KHDRBS1, KIAA0319L, KIAA0825, KIAA1143, KIF13B, KIF14, KIF15, KIF18A, KIF18B,
KIF20A, KIF20B, KIF22, KIF23, KIF2C, KIF4A, KIF9, KIFC1, KIN, KIZ, KLF13, KLF16, KLHDC2, KLHDC4, KLHDC8B, KLHL17, KLHL18, KLHL20, KLHL28, KLHL6, KMT5A, KNL1, KNSTRN, KNTC1, KPNA2,
KPNA3, KRCC1, KRR1, KRT2, KRTAP3-2, KTI12, KXD1, KYAT1, LAMTOR1, LAMTOR2, LAPTM5, LARP4B, LARP7, LAT, LBR, LDAH, LDHA, LEMD3, LENG8, LETM2, LETMD1, LGALS3BP, LIG1, LIG4, LILRB4,
LIN28A, LIN9, LIPT1, LLPH, LMAN2, LMBRD1, LMF2, LMNB1, LNPEP, LOC100132146, LOC81691, LONP2, LRR1, LRRC24, LRRC40, LRRC41, LRRC45, LRRC47, LRRC49, LRRC61, LRRC8A, LRRIQ3, LRTOMT, LRWD1, LSG1,
LSM1, LSM2, LSM3, LSM4, LSM5, LTC4S, LTN1, LTV1, LUC7L, LYL1, LYPLA2, LYRM2, LYRM7, LYSET, LYSMD1, LYZL6, LZIC, LZTFL1, LZTR1, MAD2L1, MAD2L1BP, MADD, MAFK, MAGOH, MAK16,
MALAT1, MALSU1, MAN1B1, MANBAL, MAP1S, MAP3K7, MAP4K1, MAPK14, MAPK1IP1L, MAPK8IP3, MAPKAPK2, MAPRE1, MARCHF6, MARK3, MARS1, MARS2, MASTL, MATK, MATR3, MBD4, MBD5, MBD6, MBOAT7, MBTD1, MCAT,
MCL1, MCM10, MCM2, MCM3, MCM3AP, MCM4, MCM5, MCM6, MCM7, MCM8, MCPH1, MCRS1, MDC1, MDM4, MDN1, MEAF6, MEAK7, MED15, MED17, MED18, MED20, MED29, MED30, MED31, MED4,
MED6, MED7, MED8, MEGF8, MEIG1, MELK, MEPCE, METTL17, METTL23, METTL25, METTL25B, METTL3, METTL4, METTL5, METTL6, METTL8, MFAP1, MFF, MFN1, MFSD11, MFSD8, MGA, MGAT1, MGAT2, MGME1,
MICB, MICOS10, MICOS13, MIEF1, MIER1, MIIP, MIMS1, MINDY2, MINDY3, MINPP1, MIR150, MIR23A, MIR24-2, MIR27A, MIR2861, MIR3960, MIR423, MIS12, MIS18A, MIS18BP1, MITD1, MKI67, MKRN1, MKRN3, MLEC,
MLF2, MLKL, MLX, MLYCD, MMAA, MMS22L, MMUT, MND1, MNT, MOAP1, MOB1B, MOB2, MOB4, MOCS3, MOGS, MON1B, MON2, MORC2, MORC3, MORN1, MOSPD3, MPC2, MPDU1, MPG, MPLKIP,
MPZ, MRE11, MRGBP, MRI1, MRM1, MRM2, MROH8, MRPL13, MRPL16, MRPL17, MRPL18, MRPL20, MRPL21, MRPL23, MRPL24, MRPL27, MRPL3, MRPL30, MRPL39, MRPL41, MRPL43, MRPL44, MRPL47, MRPL48, MRPL51,
MRPL52, MRPL53, MRPL57, MRPL58, MRPS12, MRPS14, MRPS16, MRPS17, MRPS18A, MRPS18B, MRPS18C, MRPS21, MRPS26, MRPS27, MRPS31, MRPS34, MRPS35, MSANTD2, MSH5, MSH6, MSL3, MSMO1, MTA2, MTBP, MTERF1,
MTERF2, MTF1, MTFR1L, MTFR2, MTG2, MTHFD1, MTHFD1L, MTHFR, MTHFS, MTIF2, MTMR14, MTMR2, MTMR4, MTMR9, MTNAP1, MTOR, MTPN, MTRR, MTTP, MTX2, MUL1, MUS81, MUTYH, MXD3, MYBL2,
MYC, MYCT1, MYDGF, MYG1, MYL12A, MYL12B, MYL4, MYL6B, MYO19, MZT2A, N4BP2L2, NAA20, NAA35, NAA38, NAA50, NABP2, NACA, NADK2, NAF1, NAGK, NAIP, NAPG, NARS1, NASP, NAT10,
NAT14, NAT8, NATD1, NAXD, NBN, NBR1, NCAPD2, NCAPD3, NCAPG, NCAPG2, NCAPH, NCAPH2, NCBP1, NCBP2, NCCRP1, NCDN, NCKAP1, NCKAP1L, NCOA4, NCSTN, NDC80, NDOR1, NDUFA13, NDUFA9, NDUFAF1,
NDUFAF7, NDUFAF8, NDUFB3, NDUFB4, NDUFB5, NDUFB9, NDUFS1, NDUFS3, NDUFS7, NDUFS8, NDUFV1, NEAT1, NECAP1, NECAP2, NEDD1, NEDD9, NEIL1, NEIL3, NEK2, NEK8, NEK9, NELFA, NELFB, NELFE, NEMP1,
NEMP2, NF1, NFE2L1, NFE2L2, NFKBIL1, NFS1, NFX1, NFYA, NGRN, NHP2, NIFK, NIP7, NIPBL, NIT1, NKAP, NKAPD1, NKIRAS1, NKIRAS2, NKTR, NME1, NME3, NME7, NMNAT1, NOAZFP, NOC3L,
NOL10, NOL12, NOL6, NOL8, NOLC1, NOM1, NOMO1, NOP14, NOP2, NOP53, NOP58, NOPCHAP1, NOSIP, NPAT, NR1D2, NR1H2, NRAS, NRDC, NRGN, NRROS, NSA2, NSL1, NSMCE1, NSRP1, NSUN2,
NSUN3, NSUN4, NSUN5, NSUN6, NT5C3A, NT5DC1, NT5DC3, NTHL1, NUB1, NUBP1, NUCB1, NUDC, NUDCD1, NUDCD3, NUDT1, NUDT21, NUDT22, NUDT5, NUDT6, NUF2, NUFIP1, NUP107, NUP133, NUP155, NUP214,
NUP35, NUP37, NUP54, NUP58, NUP62, NUP85, NUSAP1, NUTF2, NVL, OARD1, OASL, OBI1, OCEL1, OCIAD1, ODAD3, ODAD4, ODR4, OGA, OGFOD1, OGG1, OIP5, OR2Y1, OR52D1, OR8A1, ORC1,
ORC2, ORC3, ORC4, ORC5, ORMDL1, OSBPL11, OSBPL2, OSER1, OSGEPL1, OST4, OTUD4, OTUD6B, OTUD7A, OTUD7B, OVCA2, OXLD1, OXNAD1, P2RX1, P2RX3, P4HB, PABPC1, PACS2, PAF1, PAFAH1B2, PAGR1,
PAICS, PAIP2, PAK1IP1, PAK4, PALB2, PARG, PARN, PARP3, PARPBP, PARS2, PBDC1, PCED1A, PCGF1, PCID2, PCLAF, PCNA, PCNT, PCYT1A, PDCD10, PDCD11, PDCD2, PDCD6, PDCD6IP, PDCD7, PDE12,
PDF, PDIA5, PDIA6, PDRG1, PDSS1, PDSS2, PDZD11, PEAK1, PECAM1, PEF1, PELP1, PER1, PER2, PET100, PEX11A, PEX12, PEX2, PEX6, PF4, PFDN2, PFDN6, PFKFB2, PFKM, PFN1, PGAM5,
PGAP3, PGGHG, PGGT1B, PGS1, PHACTR4, PHB2, PHC2, PHF20L1, PHF23, PHF5A, PHKG2, PHOSPHO2, PHTF1, PHTF2, PI4K2A, PIAS1, PIAS2, PIAS4, PICK1, PIDD1, PIERCE2, PIGB, PIGC, PIGF, PIGG,
PIGL, PIGM, PIGN, PIGQ, PIGT, PIGW, PIH1D2, PIK3R2, PIK3R4, PIM1, PIMREG, PLA2G10, PLA2G5, PLAA, PLD3, PLEKHG2, PLEKHO2, PLK1, PLK4, PLOD3, PLRG1, PMF1, PMPCA, PMS1, PMS2,
PNKP, PNPLA7, PNPLA8, PNPO, POC1A, POC5, POFUT2, POLA1, POLD1, POLD3, POLDIP3, POLE4, POLG, POLG2, POLH, POLN, POLQ, POLR1C, POLR2A, POLR2H, POLR2J, POLR2K, POLR2M, POLR3B, POLR3H,
POMP, POT1, POU2F1, PPAN, PPAT, PPCDC, PPCS, PPHLN1, PPIA, PPIB, PPID, PPIE, PPIF, PPIG, PPIH, PPIL1, PPIL2, PPIL3, PPIL4, PPIP5K2, PPM1G, PPME1, PPP1CB, PPP1R10, PPP1R11,
PPP1R15B, PPP1R16A, PPP1R16B, PPP1R35, PPP1R9B, PPP2CB, PPP2R1A, PPP3R1, PPP4C, PPP4R3A, PPP4R3B, PPP6C, PPP6R1, PPP6R3, PPWD1, PRAMEF8, PRC1, PRCP, PRDM15, PRDX1, PRDX5, PRELID1, PRELID3B, PREPL, PRIM1,
PRIM2, PRKAB1, PRKACB, PRKAG1, PRKAR1A, PRKCSH, PRKD2, PRKDC, PRKRIP1, PRMT7, PRP4K, PRPF18, PRPF19, PRPF3, PRPF31, PRPF38A, PRPF38B, PRPF4, PRPF40A, PRPF6, PRR11, PRR12, PRR3, PRRG2, PRSS42P,
PSAT1, PSD4, PSEN1, PSEN2, PSMA4, PSMA5, PSMA6, PSMB1, PSMB10, PSMB4, PSMB7, PSMC2, PSMC3IP, PSMC4, PSMD11, PSMD12, PSMD13, PSMD2, PSMD6, PSMD7, PSMD8, PSME2, PSME3, PSME3IP1, PSME4,
PSMF1, PSMG1, PSMG3, PTBP1, PTCD2, PTGR2, PTGS1, PTMA, PTPN1, PTPN11, PTPN12, PTPN13, PTPN2, PTPN7, PTPRVP, PTRH2, PTRHD1, PUF60, PUM2, PUM3, PUS7L, PWP2, PYCR3, PYGO2, PYM1,
PYROXD1, QPCTL, QSOX1, QTGAL, R3HCC1L, R3HDM1, RAB11A, RAB21, RAB24, RAB3GAP2, RAB5A, RAB5C, RAB5IF, RAB6A, RAB8A, RABEPK, RABGEF1, RAC1, RACGAP1, RACK1, RAD1, RAD17, RAD21, RAD50, RAD51,
RAD51AP1, RAD54B, RAD54L, RAE1, RALA, RAMAC, RANBP1, RANBP2, RAPGEF6, RARS1, RARS2, RASAL3, RASGRP2, RB1CC1, RBBP5, RBCK1, RBKS, RBL1, RBM19, RBM22, RBM34, RBM6, RBM7, RBMX2, RBPMS2,
RBSN, RCBTB2, RCC1, RCHY1, RECQL, RECQL5, RELCH, RELL2, RER1, RFC2, RFC3, RFC4, RFC5, RFESD, RFK, RFT1, RFWD3, RFX3, RGL2, RGP1, RGS18, RHBDD1, RHNO1, RHOT2, RIBC1,
RIC8A, RIC8B, RIMOC1, RIOK1, RIOK2, RIOK3, RIPK1, RLIM, RMDN1, RMI1, RMI2, RMND1, RNASE4, RNASEH1, RNASEH2B, RNASEK, RNF114, RNF121, RNF130, RNF141, RNF167, RNF168, RNF185, RNF20, RNF25,
RNF26, RNF31, RNF4, RNF40, RNF41, RNF44, RNF7, RNFT2, RNMT, RNPC3, RNPS1, RNU11, RNU12, ROBO3, ROMO1, RPA2, RPA3, RPAP1, RPE, RPF1, RPF2, RPIA, RPL11, RPL13, RPL15,
RPL18, RPL18A, RPL22L1, RPL23, RPL24, RPL26, RPL27, RPL27A, RPL28, RPL3, RPL30, RPL31, RPL32, RPL34, RPL35, RPL36, RPL36AL, RPL37, RPL37A, RPL38, RPL4, RPL41, RPL6, RPLP1, RPLP2,
RPN2, RPRD1B, RPS11, RPS12, RPS13, RPS14, RPS15, RPS16, RPS17, RPS18, RPS19, RPS19BP1, RPS2, RPS20, RPS21, RPS25, RPS26, RPS27, RPS3, RPS3A, RPS6, RPS6KA5, RPS7, RPS8, RPSA,
RRAGA, RRM1, RRM2, RRM2B, RRN3, RRP12, RRP15, RRP36, RRP8, RRP9, RRS1, RSL1D1, RSL24D1, RSPH3, RSPRY1, RSRC2, RTCA, RTEL1, RTF2, RUMY1, RUSF1, RUVBL1, RWDD4, RXRB, S100PBP,
SAC3D1, SAFB, SAFB2, SAMTOR, SAP30BP, SAPCD2, SAR1A, SARAF, SARS1, SARS2, SART1, SART3, SASS6, SAXO2, SAYSD1, SBDS, SCAMP2, SCAMP4, SCAND1, SCARNA13, SCFD1, SCFD2, SCNM1, SCO1, SCO2,
SCRIB, SCYL2, SDAD1, SDE2, SDF2, SDHAF3, SDHB, SDHC, SDHD, SEC11A, SEC11C, SEC13, SEC23IP, SEC24A, SEC24C, SEC31A, SEC61A1, SEC61G, SECISBP2, SEH1L, SELENOH, SELENOK, SELENOO, SELENOS, SEMA4D,
SENP1, SENP2, SENP5, SENP7, SEPTIN10, SEPTIN7, SERBP1, SERINC1, SERINC3, SERINC4, SERP1, SERPINA1, SERPINB6, SERPINI1, SETD5, SETDB1, SETDB2, SETX, SF3A1, SF3A3, SF3B1, SF3B2, SF3B5, SF3B6, SFPQ,
SFR1, SFSWAP, SFT2D1, SFT2D3, SGF29, SGO1, SGSM2, SGTA, SH3GL1, SHANK3, SHC1, SHCBP1, SHMT1, SHOC2, SHPRH, SHQ1, SHROOM3, SIN3A, SINHCAF, SIRT3, SIRT6, SIRT7, SIT1, SKA2, SKA3,
SKI, SKIC2, SLAIN2, SLBP, SLC12A6, SLC15A4, SLC17A4, SLC20A2, SLC25A11, SLC25A16, SLC25A32, SLC25A38, SLC25A40, SLC25A44, SLC25A46, SLC25A5, SLC25A53, SLC30A9, SLC31A1, SLC33A1, SLC35A1, SLC35B2, SLC35B3, SLC35C1, SLC35E2A,
SLC35E4, SLC35H1, SLC38A10, SLC39A13, SLC39A7, SLC39A9, SLC52A2, SLC75A1, SLC7A6OS, SLC9A5, SLC9A8, SLF1, SLFN13, SLU7, SLX1B, SLX9, SMAP2, SMARCC1, SMC1A, SMC2, SMC4, SMC6, SMCR8, SMG7, SMG8,
SMG9, SMIM11, SMIM12, SMIM15, SMIM19, SMIM7, SMIM8, SMN1, SMNDC1, SMPD4, SMU1, SMUG1, SNAPC4, SND1, SNF8, SNHG10, SNHG14, SNHG3, SNHG6, SNHG8, SNHG9, SNIP1, SNORA21, SNORA24, SNORA33,
SNORA3A, SNORA41, SNORA52, SNORA64, SNORA68, SNORA78, SNORA7A, SNORD100, SNORD104, SNORD15A, SNORD2, SNORD35A, SNORD35B, SNORD38A, SNORD43, SNORD55, SNORD68, SNORD72, SNORD73B, SNORD87, SNORD93, SNORD96A, SNRNP200, SNRNP27, SNRNP40,
SNRNP48, SNRPA, SNRPB, SNRPB2, SNRPC, SNRPD1, SNRPD2, SNRPD3, SNRPE, SNRPG, SNU13, SNUPN, SNX1, SNX11, SNX17, SNX29, SNX3, SNX5, SOCS4, SOD1, SON, SOWAHC, SP2, SP3, SPAG5,
SPAG7, SPATA17, SPATA2, SPATA33, SPC25, SPDL1, SPG11, SPG7, SPHK2, SPNS2, SPNS3, SPOP, SPOPL, SPPL2A, SPRED1, SPRED2, SPRING1, SPSB2, SPTLC2, SPTY2D1, SRA1, SRBD1, SRD5A1, SRD5A3, SRFBP1,
SRGAP2, SRGN, SRP14, SRP19, SRPRA, SRSF1, SRSF10, SRSF11, SRSF2, SRSF4, SRSF5, SRSF7, SS18, SSBP1, SSBP4, SSPN, SSR2, SSR4, SSRP1, SSU72, ST13, ST7L, STAG1, STARD4, STIL,
STIM1, STK11IP, STK16, STK36, STK4, STK40, STMN1, STN1, STPG2, STRA13, STRAP, STT3A, STUB1, STX12, STX16, STX5, SUB1, SUCO, SUGCT, SUGT1, SUMO1, SUPT16H, SUPT3H, SUPT4H1, SUPT6H,
SURF1, SURF2, SURF6, SUZ12, SWT1, SYF2, SYMPK, SYNGR4, SYNJ2BP, SYNRG, SYPL1, SYS1, SYVN1, SZT2, TAC4, TACC3, TADA2B, TADA3, TAF1, TAF10, TAF12, TAF13, TAF1C, TAF5, TAF7,
TAF9, TAGLN2, TARDBP, TASP1, TATDN1, TATDN3, TAX1BP1, TBC1D13, TBC1D15, TBC1D17, TBC1D2, TBC1D22A, TBC1D31, TBC1D5, TBCCD1, TBCE, TBCK, TBK1, TBKBP1, TBP, TBPL1, TBXA2R, TCEA1, TCERG1, TCF19,
TCF3, TCIRG1, TCOF1, TCP1, TDP1, TDP2, TECPR2, TEDC1, TEDC2, TEFM, TEPSIN, TERF1, TERF2, TESK1, TEX10, TEX30, TEX9, TFAM, TFAP4, TFB1M, TFB2M, TFCP2, TFDP1, TFG, TFIP11,
TFPT, TGIF1, TGOLN2, TGS1, THAP1, THAP2, THAP4, THAP6, THAP7, THG1L, THOC2, THOC3, THOC5, THUMPD3, TIAL1, TICRR, TIMELESS, TIMM10, TIMM10B, TIMM13, TIMM23, TIMM29, TIMM50, TIMM8B, TIMMDC1,
TINF2, TIPIN, TK1, TLN1, TM9SF1, TM9SF2, TM9SF3, TM9SF4, TMBIM4, TMBIM6, TMC6, TMC8, TMCO1, TMED2, TMED7, TMED8, TMEM101, TMEM11, TMEM119, TMEM121, TMEM123, TMEM126A, TMEM128, TMEM129, TMEM138,
TMEM143, TMEM161B, TMEM165, TMEM167A, TMEM167B, TMEM179B, TMEM181, TMEM185B, TMEM192, TMEM198B, TMEM203, TMEM208, TMEM219, TMEM222, TMEM230, TMEM234, TMEM250, TMEM258, TMEM260, TMEM267, TMEM33, TMEM38A, TMEM41B, TMEM60, TMEM68,
TMEM69, TMEM87A, TMEM9B, TMF1, TMPO, TMTC3, TMUB2, TMX1, TNF, TNFAIP1, TNFRSF21, TNKS, TNPO3, TNRC6A, TOB2, TOE1, TOGARAM1, TOMM20, TOMM22, TOMM5, TOMM6, TOMM70, TONSL, TOP2A, TOP3A,
TOP3B, TOP6BL, TOPBP1, TOPORS, TOR1A, TOR1B, TP53, TP53RK, TPD52L2, TPGS1, TPM4, TPP2, TPR, TPRG1L, TPRKB, TPT1, TPX2, TRA2B, TRAF7, TRAIP, TRAPPC1, TRAPPC10, TRAPPC11, TRAPPC12, TRAPPC3,
TRAPPC3L, TRAPPC4, TRAPPC6B, TRAPPC8, TRAPPC9, TREML2, TRIM11, TRIM27, TRIM35, TRIM37, TRIM39, TRIM41, TRIM58, TRIP10, TRIP12, TRIP13, TRIP4, TRIR, TRMO, TRMT10A, TRMT10B, TRMT10C, TRMT11, TRMT112, TRMT1L,
TRMT2A, TRMT44, TRMT6, TRMT61A, TRNAU1AP, TRNT1, TRPC2, TRPC4AP, TRPC6, TRPM2, TRPM8, TRPT1, TSC2, TSC22D4, TSEN34, TSG101, TSGA10, TSNAX, TSPAN32, TSR1, TSR3, TSSC4, TSSK6, TSTD2, TTC1,
TTC14, TTC17, TTC21A, TTC9C, TTF1, TTF2, TTI2, TTK, TTLL1, TTLL12, TTPAL, TUBA1B, TUBB4B, TUBGCP2, TUBGCP3, TUBGCP4, TUBGCP6, TUFM, TUG1, TUSC3, TUT1, TUT7, TVP23B, TWNK, TXN2,
TXNDC11, TXNDC17, TXNIP, TXNL1, TXNL4B, TYK2, TYMS, TYW1, TYW2, U2AF1, U2AF2, U2SURP, UBA2, UBA5, UBA52, UBA6, UBAC1, UBAC2, UBAP2, UBB, UBC, UBE2B, UBE2C, UBE2D3, UBE2F,
UBE2J2, UBE2N, UBE2Q1, UBE3C, UBE4A, UBFD1, UBL5, UBL7, UBLCP1, UBN2, UBOX5, UBQLN4, UBR1, UBR4, UBR7, UBXN1, UBXN2B, UBXN6, UBXN8, UCK1, UCKL1, UFC1, UFD1, UFSP1, UFSP2,
UGGT1, UGP2, UHMK1, UHRF1, UHRF2, ULK4, UNC13D, UNC50, UPF3A, UQCC1, UQCC4, UQCR11, UQCRH, UQCRQ, URB1, URM1, USE1, USF1, USHBP1, USP16, USP19, USP30, USP32, USP34, USP36,
USP38, USP4, USP42, USP46, USP5, USP8, USPL1, UTP11, UTP15, UTP18, UTP23, UTP3, UTP4, UTP6, UVRAG, UVSSA, VAMP3, VARS1, VASP, VCF1, VCPIP1, VDAC1, VIPAS39, VIRMA, VMA21,
VMA22, VMP1, VPREB1, VPS11, VPS13B, VPS16, VPS25, VPS26A, VPS26B, VPS26C, VPS33B, VPS37B, VPS37C, VPS39, VPS45, VPS4B, VPS51, VPS52, VPS53, VRK1, VRK3, VTA1, VTI1A, WAC, WASHC1,
WASHC4, WASL, WBP11, WBP1L, WDFY2, WDHD1, WDR1, WDR11, WDR24, WDR26, WDR27, WDR3, WDR35, WDR37, WDR4, WDR43, WDR45, WDR45B, WDR46, WDR48, WDR5, WDR53, WDR55, WDR5B, WDR62,
WDR73, WDR74, WDR75, WDR76, WDR89, WDR90, WDR93, WEE1, WHR1, WIPI2, WRAP53, WRAP73, WRNIP1, XAB2, XKR5, XKR7, XPC, XPNPEP3, XPO5, XPO6, XRCC4, XRN2, YAE1, YARS1, YBEY,
YIF1B, YIPF2, YIPF3, YIPF4, YJU2, YJU2B, YKT6, YME1L1, YPEL3, YRDC, YTHDF3, YWHAE, ZBTB11, ZBTB17, ZBTB2, ZBTB24, ZBTB3, ZBTB37, ZBTB43, ZBTB45, ZBTB48, ZBTB5, ZBTB6, ZBTB9, ZC3H10,
ZC3H13, ZC3H15, ZC3H18, ZC3H7A, ZC3HC1, ZCCHC17, ZCCHC9, ZCRB1, ZCWPW1, ZDHHC13, ZDHHC4, ZDHHC5, ZDHHC6, ZDHHC7, ZFAND2A, ZFC3H1, ZFP1, ZFP28, ZFP3, ZFP36, ZFP36L2, ZFP62, ZFP64, ZFPL1, ZFYVE16,
ZGPAT, ZGRF1, ZKSCAN1, ZKSCAN3, ZKSCAN5, ZKSCAN7, ZKSCAN8, ZMYM6, ZMYND12, ZNF142, ZNF143, ZNF148, ZNF175, ZNF18, ZNF184, ZNF202, ZNF213, ZNF24, ZNF263, ZNF266, ZNF274, ZNF3, ZNF316, ZNF322, ZNF335,
ZNF367, ZNF383, ZNF384, ZNF385A, ZNF407, ZNF408, ZNF410, ZNF426, ZNF438, ZNF473, ZNF511, ZNF512, ZNF513, ZNF518A, ZNF558, ZNF560, ZNF597, ZNF598, ZNF606, ZNF622, ZNF623, ZNF639, ZNF646, ZNF653, ZNF655,
ZNF665, ZNF668, ZNF687, ZNF688, ZNF689, ZNF7, ZNF706, ZNF707, ZNF761, ZNF768, ZNF780A, ZNF780B, ZNF787, ZNF790, ZNF821, ZNF830, ZNF865, ZNF91, ZNFX1, ZNHIT1, ZNHIT2, ZNRD2, ZPBP, ZPR1, ZRANB2,
ZRANB3, ZSCAN12, ZSCAN21, ZSCAN29, ZSWIM3, ZSWIM8, ZSWIM9, ZWILCH, ZYX, ZZEF1, ZZZ3

Set: FLI1
Fli-1 proto-oncogene, ETS transcription factor. This gene encodes a transcription factor containing an ETS DNA-binding domain. The gene can undergo a t(11;22)(q24;q12) translocation with the Ewing sarcoma gene on chromosome 22, which results in a fusion gene that is present in the majority of Ewing sarcoma cases. An acute lymphoblastic leukemia-associated t(4;11)(q21;q23) translocation involving this gene has also been identified. Alternative splicing results in multiple transcript variants. [provided by RefSeq, Aug 2012] (NCBI Entrez Gene Database, 2313)
Link: http://www.ncbi.nlm.nih.gov/gene/2313
